Calpain-2 (CAPN2)
Therapeutic Target Database, clinical trial target

Gene: CAPN2
Synonyms: Millimolar-calpain; M-calpain; Calpain-2 large subunit; Calpain-2 catalytic subunit; Calpain large polypeptide L2; Calpain M-type; Calcium-activated neutral proteinase 2; Calcium-activated neutral proteinase; CANPL2; CANP 2; CANP
Class: Peptidase
EC number: EC 3.4.22.53
Function: Proteolytically cleaves MYOC at 'Arg-226'. Proteolytically cleaves CPEB3 following neuronal stimulation which abolishes CPEB3 translational repressor activity, leading to translation of CPEB3 target mRNAs. Calcium-regulated non-lysosomal thiol-protease which catalyzes limited proteolysis of substrates involved in cytoskeletal remodeling and signal transduction.

Drugs by highest clinical status
Phase 1: ABT-957 (modulator)
Patented: Epoxysuccinate derivative 9 (inhibitor); Epoxysuccinate derivative 4 (inhibitor); Carboxamide derivative 7 (inhibitor); Epoxysuccinate derivative 7 (inhibitor); Carboxamide derivative 10 (inhibitor); Carboxamide derivative 11 (inhibitor); Carboxamide derivative 8 (inhibitor); Epoxysuccinate derivative 10 (inhibitor); Carboxamide derivative 6 (inhibitor); Epoxysuccinate derivative 2 (inhibitor); Epoxysuccinate derivative 8 (inhibitor); Epoxysuccinate derivative 6 (inhibitor); Epoxysuccinate derivative 5 (inhibitor); Epoxysuccinate derivative 1 (inhibitor); 5-azolone derivative 1 (inhibitor); Epoxysuccinate derivative 3 (inhibitor); Carboxamide derivative 9 (inhibitor); Carboxamide derivative 5 (inhibitor); PMID25399719-Compound-17 (inhibitor)
Withdrawn from market: BITHIONOL (inhibitor)
Discontinued in Phase 3: Aloxistatin (inhibitor)
Terminated: AK-295 (inhibitor); SJA-6017 (inhibitor); MDL-28170 (inhibitor)
Investigative: N-(1-Benzyl-2-oxo-ethyl)-benzamide (inhibitor); 3-(1H-Pyrrol-3-yl)-propionamide (inhibitor); A-558693 (inhibitor); PMID8831774C19 (inhibitor); PMID20690647C4b (inhibitor); Calpastatin (inhibitor); GNF-PF-4453 (inhibitor); DIHYDROXANTHOHUMOL (inhibitor); (1-Benzyl-2-oxo-ethyl)-carbamic acid benzyl ester (inhibitor); mercaptoacrylate inhibitor of calpain 1 (inhibitor); PMID20690647C5a (inhibitor); AW-00430 (inhibitor)
